# MP:0004811 abnormal neuron physiology

Organism: Mus musculus
Source: Enrichr library MGI Mammalian Phenotype 2017
Set type: genes associated with a phenotype

Genes (90):
- Htt (huntingtin)
- Panx1 (pannexin 1)
- Met (met proto-oncogene, receptor tyrosine kinase)
- Grn (granulin)
- Pax6 (paired box 6)
- Slitrk6 (SLIT and NTRK-like family, member 6)
- Dpysl5 (dihydropyrimidinase-like 5)
- Cntnap2 (contactin associated protein-like 2)
- Senp2 (SUMO/sentrin specific peptidase 2)
- Napb (N-ethylmaleimide sensitive fusion protein attachment protein beta)
- Ppp1r9a (protein phosphatase 1, regulatory subunit 9A)
- Tacr1 (tachykinin receptor 1)
- Cc2d1a (coiled-coil and C2 domain containing 1A)
- Trim9 (tripartite motif-containing 9)
- Cacna1c (calcium channel, voltage-dependent, L type, alpha 1C subunit)
- Prss12 (serine protease 12 neurotrypsin (motopsin))
- Trpm8 (transient receptor potential cation channel, subfamily M, member 8)
- Unc13a (unc-13 homolog A)
- Ltn1 (listerin E3 ubiquitin protein ligase 1)
- Cpeb3 (cytoplasmic polyadenylation element binding protein 3)
- Scn8a (sodium channel, voltage-gated, type VIII, alpha)
- Dst (dystonin)
- Kcnq3 (potassium voltage-gated channel, subfamily Q, member 3)
- Pex5l (peroxisomal biogenesis factor 5-like)
- Pomc (pro-opiomelanocortin-alpha)
- Psap (prosaposin)
- Stk39 (serine/threonine kinase 39)
- Sod1 (superoxide dismutase 1, soluble)
- Grm3 (glutamate receptor, metabotropic 3)
- Syt1 (synaptotagmin I)
- Egln3 (egl-9 family hypoxia-inducible factor 3)
- Ca8 (carbonic anhydrase 8)
- Stx1b (syntaxin 1B)
- Slc8a2 (solute carrier family 8 (sodium/calcium exchanger), member 2)
- Cacna1f (calcium channel, voltage-dependent, alpha 1F subunit)
- Drd2 (dopamine receptor D2)
- Rela (Rela proto-oncogene, NFKB subunit)
- Stx1a (syntaxin 1A (brain))
- Shank3 (SH3 and multiple ankyrin repeat domains 3)
- Slc6a3 (solute carrier family 6 (neurotransmitter transporter, dopamine), member 3)
- Cln6 (ceroid-lipofuscinosis, neuronal 6)
- Pink1 (PTEN induced putative kinase 1)
- Grin1 (glutamate receptor, ionotropic, NMDA1 (zeta 1))
- Tnfrsf19 (tumor necrosis factor receptor superfamily, member 19)
- Gpr37 (G protein-coupled receptor 37)
- Wasf1 (WASP family, member 1)
- Ntrk1 (neurotrophic tyrosine kinase, receptor, type 1)
- Snph (syntaphilin)
- Plxna2 (plexin A2)
- Gria4 (glutamate receptor, ionotropic, AMPA4 (alpha 4))
- Apaf1 (apoptotic peptidase activating factor 1)
- Hcn2 (hyperpolarization-activated, cyclic nucleotide-gated K+ 2)
- Tor1a (torsin family 1, member A (torsin A))
- Orai1 (ORAI calcium release-activated calcium modulator 1)
- Kcnq2 (potassium voltage-gated channel, subfamily Q, member 2)
- Tlr3 (toll-like receptor 3)
- Caprin1 (cell cycle associated protein 1)
- Cplx1 (complexin 1)
- Ptprs (protein tyrosine phosphatase receptor type S)
- Kcnj16 (potassium inwardly-rectifying channel, subfamily J, member 16)
- Cnga2 (cyclic nucleotide gated channel alpha 2)
- Slc6a5 (solute carrier family 6 (neurotransmitter transporter, glycine), member 5)
- Hltf (helicase-like transcription factor)
- Hcrtr2 (hypocretin (orexin) receptor 2)
- Atp1a3 (ATPase, Na+/K+ transporting, alpha 3 polypeptide)
- Lmtk3 (lemur tyrosine kinase 3)
- Slc6a4 (solute carrier family 6 (neurotransmitter transporter, serotonin), member 4)
- Phox2b (paired-like homeobox 2b)
- Gtf2ird1 (general transcription factor II I repeat domain-containing 1)
- Cadps (Ca2+-dependent secretion activator)
- Pou4f2 (POU domain, class 4, transcription factor 2)
- Cnr1 (cannabinoid receptor 1)
- Tbr1 (T-box brain transcription factor 1)
- Eef2k (eukaryotic elongation factor-2 kinase)
- Fth1 (ferritin heavy polypeptide 1)
- Bdnf (brain derived neurotrophic factor)
- Cngb1 (cyclic nucleotide gated channel beta 1)
- Sorcs2 (sortilin-related VPS10 domain containing receptor 2)
- Slc4a10 (solute carrier family 4, sodium bicarbonate cotransporter-like, member 10)
- Stim1 (stromal interaction molecule 1)
- Ppp1r9b (protein phosphatase 1, regulatory subunit 9B)
- Trpa1 (transient receptor potential cation channel, subfamily A, member 1)
- Bbc3 (BCL2 binding component 3)
- Trpv4 (transient receptor potential cation channel, subfamily V, member 4)
- Rgs14 (regulator of G-protein signaling 14)
- Nppc (natriuretic peptide type C)
- Il10 (interleukin 10)
- Ndufs4 (NADH:ubiquinone oxidoreductase core subunit S4)
- Zbtb18 (zinc finger and BTB domain containing 18)
- Cacna2d2 (calcium channel, voltage-dependent, alpha 2/delta subunit 2)
